Organism: Homo sapiens
Source: miEAA, GO Annotations indirect mature

microRNAs (42):
- hsa-miR-155-3p
- hsa-miR-124-3p
- hsa-miR-21-5p
- hsa-miR-22-3p
- hsa-miR-199a-5p
- hsa-miR-138-5p
- hsa-miR-204-5p
- hsa-miR-92a-3p
- hsa-miR-548at-5p
- hsa-miR-155-5p
- hsa-miR-449b-5p
- hsa-miR-217-5p
- hsa-miR-181c-5p
- hsa-miR-132-3p
- hsa-miR-200c-3p
- hsa-miR-142-5p
- hsa-miR-331-3p
- hsa-miR-23b-3p
- hsa-miR-93-5p
- hsa-miR-34a-5p
- hsa-miR-106b-5p
- hsa-miR-449a
- hsa-miR-26b-5p
- hsa-miR-133b
- hsa-miR-34a-3p
- hsa-miR-126-3p
- hsa-miR-9-5p
- hsa-miR-543
- hsa-miR-192-5p
- hsa-miR-4474-5p
- hsa-miR-221-3p
- hsa-miR-128-3p
- hsa-miR-29c-3p
- hsa-miR-199b-5p
- hsa-miR-520c-3p
- hsa-miR-215-5p
- hsa-let-7c-5p
- hsa-miR-216a-5p
- hsa-miR-181a-5p
- hsa-miR-181b-5p
- hsa-miR-17-5p
- hsa-miR-373-3p

microRNA set: HLH domain binding (GO:0043398)
